CTD Gene-Disease Associations
Organism: Homo sapiens
Source: Harmonizome
Disease-gene interactions from manually curated literature

PBC2 (Biliary Cirrhosis, Primary, 2)
SLC34A2 (Testicular Microlithiasis; The deposition of calcium phosphate microliths within the seminiferous tubules. (Human Phenotype Ontology, HP_0012215))
MYO7A (Deafness, Autosomal Recessive 2)
SLEN2 (SYSTEMIC LUPUS ERYTHEMATOSUS WITH NEPHRITIS, SUSCEPTIBILITY TO, 2)
DFNA47 (Deafness, Autosomal Dominant 47)
MC3R (BODY MASS INDEX QUANTITATIVE TRAIT LOCUS 9)
IDDM23 (Diabetes Mellitus, Insulin-Dependent, 23)
ACTC1 (Cardiomyopathy, Familial Hypertrophic, 11)
CYP3A4, ABCB1 (Lupus Erythematosus, Cutaneous)
NOS1 (Trauma, Nervous System)
OPN1MW, LCR-OPSIN, OPN1LW (Blue cone monochromatism)
TACSTD2 (Corneal dystrophy, gelatinous drop-like)
SLI3 (SPECIFIC LANGUAGE IMPAIRMENT 3)
HOXD10 (Vertical talus, congenital)
SLC25A12 (Hypomyelination, Global Cerebral)
HTRA1 (Macular Degeneration, Age-Related, 7)
CEBPE (Specific Granule Deficiency)
GARS1 (Charcot-Marie-Tooth disease, Type 2D)
ST3 (SUPPRESSOR OF TUMORIGENICITY 3)
SLI4 (Specific Language Impairment 4)
ALG2 (Congenital disorder of glycosylation type II; A congenital disorder of glycosylation that involves malfunctioning trimming/processing of the protein-bound oligosaccharide chain. (Human Disease Ontology, DOID_0050571))
MTM1 (MYOPATHY, CENTRONUCLEAR, X-LINKED)
KMT2A, MYH11, CBFB (Leukemia, Myelomonocytic, Acute)
DFNB46 (Deafness, Autosomal Recessive 46)
HSD3B7 (Bile acid synthesis defect, congenital, 1)
RPS24 (Anemia, Diamond-Blackfan, 3)
COL7A1 (Epidermolysis Bullosa Pruriginosa)
ALG11 (CONGENITAL DISORDER OF GLYCOSYLATION, TYPE Ip)
TPO (Thyroid Dyshormonogenesis 2A)
RSPO1 (PALMOPLANTAR HYPERKERATOSIS WITH SQUAMOUS CELL CARCINOMA OF SKIN AND 46,XX SEX REVERSAL)
